GO term: profilin binding
Species: Sus scrofa
Database: Gene Ontology annotations
Description: Binding to profilin, an actin-binding protein that forms a complex with G-actin and prevents it from polymerizing to form F-actin.
Identifier: GO:0005522
Parent terms: is a protein binding
Aspect: molecular function
Evidence codes: IBA biological aspect of ancestor; IEA electronic annotation

Genes annotated directly (2):
- EVL (Enah/Vasp-like): enables, IBA
- VASP (vasodilator stimulated phosphoprotein): enables, IBA; IEA

Genes annotated directly: enables, IEA (4):
HTT, ACTG1, CTTN, DIAPH1
